Organism: Homo sapiens
Source: ChEA3 tissue library, lymphatic
Content: genes co-expressed with the factor in samples of this tissue

Co-expressed genes (300):
RP11-566K19.8, OR52E4, GPR158, PATE3, MAGEA12, RP11-32B5.2, USP24P1, FOXD4L5, RP11-137L10.5, POTEE, GAGE13, VCY, VCY1B, DNASE2B, GAGE12F, GAGE12G, MAGEA3, OR8D1, IGHV1OR15-6, RP11-20I6.1, PHF2P2, ARHGAP42P1, NF1P2, MAOA, RP11-566K19.11,
CARTPT, OR8G3, POTEI, OR8G5, TMEFF2, NF1P1, TMEM125, GTF2IP3, OR52E7P, AC133551.1, RP11-15B17.2, TP53TG3F, RNF225, MAGEA2, CH17-38B12.4, AC142525.1, SP9, MIA3, RP11-498E11.2, RP11-341B24.3, LAMA3, CYP4F30P, ENDOD1, STEAP1, MAGEA6,
CXADRP2, IL1RAPL1, OR8F1P, MAGEA2B, OR8B1P, HMGN1P12, ZBBX, CARS1P2, ACACA, CSAG1, RAB6C, NF1P9, RAB6D, ZNF519P3, HTR2C, USP54, CYP4F27P, RLN1, PPP3CA, STX19, KLK4, COX7B2, SYCE3, OR13H1, NKX3-1,
RP11-419C19.1, ZNF519P2, SACK1A, CREB3L4, AC124312.1, RP11-419C19.3, EPHA6, FOXA1, EGF, C1orf116, SETD7, ARHGAP42P2, GAGE1, BCAP31P1, RP11-285M22.2, OR8B4, AC018865.11, GRK1, AMD1, EFL1P2, CLDN12, KB-1562D12.3, ARFGEF3, STEAP2, CLDN8,
SPDEF, BDP1, RP11-140C18.2, RP11-810K23.9, OR8D2, POTEB, RP11-744O11.2, RPL12P20, CSAG4, OR52Q1P, VDAC2P1, RP11-429A20.2, TNFRSF19, MME, EEF1B2P8, CNTNAP4, NBEAP1, CDRT15P10, RP11-497H16.8, CYP2C19, RP11-810K23.10, RP11-599B13.9, EPB41L4B, RP11-536C10.20, RP11-476J6.1,
KLKP1, CLGN, AMELX, OR8B8, AC009237.2, RP11-439M15.1, RP11-142C4.4, OR7E96P, CSPG5, UGT2B25P, FOXD4, MAGEC2, RP11-726G23.12, TRIM53AP, PLPP6, RDH11, OR13K1P, RP11-1J11.1, ABCC4, RP11-346C16.6, UGT2B24P, SNX18P2, LIMCH1, RP11-299A16.1, TRIM49D2,
PKP3, ATG12P2, ARHGEF26, RP11-241F15.3, HOXB13, RP11-1315F8.2, CDC42EP3P1, AC136352.3, STYXL2, RNF224, GAGE2A, ECI2, APPBP2, FBXL17, MBOAT2, DBT, GPRIN2, DEFB126, OR8B2, RP11-241F15.10, AP1M2, GTF2H2, ABHD2, HOXC13, SNX18P12,
OACYLP, CHRM1, NRSN1, MYO6, ACSL3, PLA2G4F, RP11-1084J3.3, KLK3, PGM3, RAB6C-AS1, SLC45A3, NUDT12, RBBP8NL, KLK2, SORD, UGT2B28, PEX10, CTD-2265D6.2, CTC-535M15.1, TCAF1, TRIM53BP, HES6, RP11-533K9.3, TRIM49D1, RP11-341D18.2,
TMPRSS2, RP11-268G12.2, CTA-444M12.3, KCNN2, OR8X1P, TMEM52, ZG16B, DHCR24, ZNF648, PPFIA2, SHROOM3, BBS4, GSR, ELOVL7, RP11-928F19.3, CNGB3, MAPK6, AC067940.1, BX072566.1, NCAPD3, GARIN6, CFAP52, CLDN7, AC018865.5, C9orf152,
SYT4, RP11-700F16.2, PGBD4P8, TP53TG3B, RP11-478B11.2, NXF2, PTGFR, LDHAL6EP, WSB2, USP43, OR11J2P, RP11-548K12.3, AR, FNBP1L, JPT2, TTC6, RGS9BP, CHPT1, ITPRID2, TRAM1L1, OR52E6, FAAH, MPC2, RHOU, RANBP3L,
OR10D3, POTEF, CLCN3, DEUP1, TMPRSS11F, AMACR, CDK19, RP1-207H1.2, RWDD2A, SLC4A4, RP11-554D14.3, ERI2, BNIP3P39, OTUD7B, ODC1, WI2-2118C23.2, PRKAA1, OR52N5, FADS2, RPS26P5, OR8B12, GTF2H2B, SMS, CANT1, COX7A2P1,
PYCR1, OR8B9P, GULP1, RP11-846F4.10, GTF2IP6, CTC-830E23.1, TAFA4, RP11-1081M5.3, MTND3P2, RP1-206D15.5, GRHL2, PAGE1, PCDHB5, KLF2P3, TRUB1, OR8B6P, PRKD1, AARS1, AHCYP8, RP11-400G3.3, AMTN, STK39, ZNF728, AC006116.22, DEGS1

Transcription factor: FOXD4L4 (forkhead box D4 like 4)
